Organism: Homo sapiens
Source: Gene Ontology annotations
Aspect: biological process
Evidence codes: IDA direct assay; IEA electronic annotation; ISS sequence or structural similarity

Genes annotated directly (3):
- TRIM16 (tripartite motif containing 16): involved in, IDA PMID:11919186
- IGFBP5 (insulin like growth factor binding protein 5): involved in, ISS
- AKT1 (AKT serine/threonine kinase 1): involved in, ISS

Genes annotated directly: involved in, IEA (11):
ASS1, CACYBP, CPS1, F7, GHR, GHSR, HMGCS2, PHEX, PNPT1, SLC34A1, SRD5A1

Further genes annotated to more specific terms (23):
JAK3, PTPN1, PTK2, STAT6, IGF1, CSF2RA, CSHL1, TYK2, CSH1, JAK2, STAT5A, GH2, CSH2, SHOC2, PIK3R1, STAT5B, SOCS2, GH1, STAT3, LYN, A1BG, JAK1, PXN

GO term: response to growth hormone
Any process that results in a change in state or activity of a cell or an organism (in terms of movement, secretion, enzyme production, gene expression, etc.) as a result of a growth hormone stimulus. Growth hormone is a peptide hormone that binds to the growth hormone receptor and stimulates growth.
Identifier: GO:0060416
Synonyms: response to growth hormone stimulus
Parent terms: is a response to peptide hormone
Child terms with annotated genes: cellular response to growth hormone stimulus (24)
